doublenegative
Homo sapiens, Harmonizome dataset GeneRIF Biological Term Annotations

Set type: biological term
Association: gene-biological term associations from literature-supported statements describing functions of genes
Measurement: association by literature curation

Genes (28):
ADAM10 BACH1 CD27 DNAJA3 EGR1 EGR3 FAS IL4 KLRA1P LIN28A MIR122 MIR15A MIR16-1 MIR199A1 MIR21 MIR34A MIR7-1 MIRLET7A1 MTOR MYC NBN PEBP1 REPIN1 SMARCA2 SNAI1
TP53 ZEB1 ZEB2
